Disease: cone-rod dystrophy 24
Species: Danio rerio
Database: Alliance of Genome Resources disease annotations
Description: A cone-rod dystrophy that is characterized by night blindness, defective color vision, and reduced visual acuity and that has material basis in heterozygous mutation in the UNC119 gene on chromosome 17q11.
Identifier: DOID:0081449
Synonyms: CORD24
Parent terms: is a cone-rod dystrophy; is a autosomal dominant disease
Evidence codes: IEA electronic annotation

Associated genes (2):
- unc119a1 (unc-119 lipid binding chaperone a1): implicated via orthology, IEA based on UNC119 (Hsa)
- unc119a2 (unc-119 lipid binding chaperone a2): implicated via orthology, IEA based on UNC119 (Hsa)
